inositol phosphate metabolism (M129)
Homo sapiens, Blood transcription modules (Li and others, 2014)

Genes (13):
- AVL9 (AVL9 cell migration associated)
- BLTP1 (bridge-like lipid transfer protein family member 1)
- FNDC3A (fibronectin type III domain containing 3A)
- GOLM2 (golgi membrane protein 2)
- IMPA1 (inositol monophosphatase 1)
- MED23 (mediator complex subunit 23)
- PANK3 (pantothenate kinase 3)
- PIK3C2A (phosphatidylinositol-4-phosphate 3-kinase catalytic subunit type 2 alpha)
- PIK3C3 (phosphatidylinositol 3-kinase catalytic subunit type 3)
- PIKFYVE (phosphoinositide kinase, FYVE-type zinc finger containing)
- PLEKHF2 (pleckstrin homology and FYVE domain containing 2)
- SRP9 (signal recognition particle 9)
- SYNJ1 (synaptojanin 1)
